Disease: middle lobe syndrome
Species: Danio rerio
Database: Alliance of Genome Resources disease annotations
Description: A lung disease that is defined as a recurrent or chronic collapse of the right middle lobe, right upper lobe or lingula of the lung. It is caused by endobronchial tumour, granulomatous infections, lymphadenopathy, foreign bodies, endobronchial silicotic nodules, inspissated mucus associated with cystic fibrosis or inflammation as a result of an infection.
Identifier: DOID:2810
Synonyms: Brock's syndrome; Brocks Syndrome; Brock Syndrome; middle lobe syndromes
Parent terms: is a syndrome; is a lung disease; is a Pulmonary Atelectasis
Evidence codes: IEA electronic annotation

Associated genes (2):
- sall1a (spalt-like transcription factor 1a): implicated via orthology, IEA based on SALL1 (Hsa)
- sall1b (spalt-like transcription factor 1b): implicated via orthology, IEA based on SALL1 (Hsa)
